# insulin receptor complex

Organism: Sus scrofa
Source: Gene Ontology annotations
Aspect: cellular component
Evidence codes: IBA biological aspect of ancestor

A disulfide-bonded, heterotetrameric receptor complex. The alpha chains are entirely extracellular, while each beta chain has one transmembrane domain. The ligand binds to the alpha subunit extracellular domain and the kinase is associated with the beta subunit intracellular domain.

Genes annotated directly (1):
- INSRR (insulin receptor related receptor): part of, IBA

Identifier: GO:0005899
Parent terms: is a plasma membrane signaling receptor complex; is a protein kinase complex
